positive regulation of circadian sleep/wake cycle, sleep
Rattus norvegicus, Gene Ontology annotations

Any process that activates or increases the duration or quality of sleep, a readily reversible state of reduced awareness and metabolic activity that occurs periodically in many animals.

Identifier: GO:0045938
Synonyms: positive regulation of sleep; up regulation of circadian sleep/wake cycle, sleep; up-regulation of circadian sleep/wake cycle, sleep; upregulation of circadian sleep/wake cycle, sleep
Parent terms: is a positive regulation of circadian rhythm; is a regulation of circadian sleep/wake cycle, sleep; is a positive regulation of behavior
Regulates: positively regulates circadian sleep/wake cycle, sleep
Child terms with annotated genes: positive regulation of circadian sleep/wake cycle, REM sleep (5); positive regulation of circadian sleep/wake cycle, non-REM sleep (12)
Aspect: biological process
Evidence codes: IDA direct assay; ISO sequence orthology

Genes annotated directly (2):
- Adora2a (adenosine A2a receptor): involved in, IDA PMID:16109808
- Opn4 (opsin 4): acts upstream of or within, ISO

Further genes annotated to more specific terms (15):
- Ptgdrl1 (prostaglandin D2 receptor-like 1)
- Casp1 (caspase 1)
- Ptger4 (prostaglandin E receptor 4)
- Npy2r (neuropeptide Y receptor Y2)
- Ghrh (growth hormone releasing hormone)
- Ghrl (ghrelin and obestatin prepropeptide)
- Uts2 (urotensin 2)
- Uts2r (urotensin 2 receptor)
- Ptgdr (prostaglandin D2 receptor)
- Alb (albumin)
- Mtnr1b (melatonin receptor 1B)
- Ptger3 (prostaglandin E receptor 3)
- Ptger2 (prostaglandin E receptor 2)
- Pmch (pro-melanin-concentrating hormone)
- Ghrhr (growth hormone releasing hormone receptor)
